retrograde neuronal dense core vesicle transport
Homo sapiens, Gene Ontology annotations

The directed movement of neuronal dense core vesicles along axonal microtubules towards the cell body.

Identifier: GO:1990049
Synonyms: retrograde dense core granule trafficking; retrograde dense core granule transport
Parent terms: is a retrograde axonal transport; is a vesicle transport along microtubule; is a dense core granule cytoskeletal transport
Aspect: biological process
Evidence codes: IBA biological aspect of ancestor; ISS sequence or structural similarity

Genes annotated directly (5):
- KIF5A (kinesin family member 5A): involved in, ISS (occurs in sensory neuron of dorsal root ganglion)
- KIF1C (kinesin family member 1C): involved in, ISS (occurs in sensory neuron of dorsal root ganglion); IBA
- KIF1B (kinesin family member 1B): involved in, IBA
- KIF5B (kinesin family member 5B): involved in, ISS (occurs in sensory neuron of dorsal root ganglion)
- KIF1A (kinesin family member 1A): involved in, ISS (occurs in sensory neuron of dorsal root ganglion); IBA
